peptidoglycan recognition protein signaling pathway (GO:0061057)
Drosophila melanogaster, FlyEnrichr library GO Biological Process GeneRIF Predicted zscore

Set type: genes predicted for the term from their co-expression with genes already linked to it

Genes (97):
ALiX Arp1 ATP8B Best1 C1GalTA cathD CDase CecB cher CHMP2B crq cv-2 dia Dif dl Dredd Efr EndoGI Esyt2 et Ets21C Exo84 Gadd45 Gale gammaCOP
Gbp1 Gk1 GlcT Grip gzl Hem Hnf4 Idgf1 Idgf2 Idgf3 Idgf6 Indy insc IP3K1 IP3K2 Ire1 Itgbn Jra l(2)gd1 LamC LanB1 Lip4 LKRSDH Mctp mew
mib1 Myo31DF mys p53 pes PGRP-LA PGRP-LB PGRP-LC PGRP-LF PGRP-SD pigs pirk Prestin puc Pvf2 pyd3 Rab5 Rab6 Rab7 Rab9 Rac2 Rel Sap-r scb Sec5
SelG shrb Socs36E Sox21a Sply Spn42Da SREBP stac Stat92E stck subdued Syb Tep4 Tig TM9SF2 upd3 Uvrag Vps2 wkd wol Wwox Xbp1
